Organism: Mus musculus
Source: Enrichr library MGI Mammalian Phenotype Level 4 2024
Set type: genes associated with a phenotype
Resource: http://www.informatics.jax.org/

Genes (187):
Abcg8, Actrt3, Adora2b, Adsl, Aff2, Aif1, Aldh1l1, Amt, Angptl4, Anks1, Asb2, Tat, Atp10a, Atp5mc2, Atp9a, Bcap29, Bccip, Bcorl1, Bltp1, Brd4, Ca14, Cacna2d4, Capza1, Cbs, Ccbe1,
Ccnt2, Cdc42ep1, Cdk5rap3, Cep250, Cep43, Cmpk1, Cnga1, Col18a1, Col28a1, Cripto, Crx, Csnk1g2, Cstf3, Cth, Cyb561, CYP4F11, Cyp7a1, Cyria, Dbnl, Dhx16, Dhx40, Dis3, Dnai2, Dnajb11, Dst,
Eif4g1, Elovl5, Emc8, Fah, Fam135a, Fam161a, Fam162a, Fancd2, Fbp2, Fgd5, Fkbp1b, Fndc3a, Foxk2, Frmd4a, Galk2, Gdf2, Gdf6, Ggps1, Gjc3, Glyr1, Gmps, Gnb1l, Gxylt2, Hnf4a, Hook2,
Ier5l, Ifi204, Ifi27, Ift172, Ints15, Ipo8, Jmjd6, Jtb, Katnal1, Elk3, Kirrel1, Klk5, Lactb, Lama1, Ldlr, Lipt1, Lpgat1, Lpp, Lrp5, Lrrc51, Mapt, Marveld3, Med27, Mgll, Milr1,
Mmrn2, Mov10, Mpdz, Nbas, Ncald, Ndufa8, Nos1ap, Nosip, Notch1, Notch3, Notch4, Nrp1, Nsmce1, Nub1, Nudt13, Nxn, Id3, Paox, Pard3b, Pax2, Pcdhb4, Pcsk1, Pde6b, Pdgfrb, Pdhb,
Pdhx, Pkig, Plekha5, Ppfia2, Prickle3, Prkab1, Prkcq, Prkd3, Prom1, Rabgap1, Rcn1, Rimoc1, Rnf10, Rnf38, Rom1, Rpain, Rxylt1, S1pr3, Sdc4, Sema3e, Septin2, Sgip1, Shisal1, Shox2, Slc22a7,
Slc25a10, Slc25a24, Slc27a3, Slc44a1, Slc44a3, Smoc1, Sox2, Sox4, Spmip2, Spryd3, Strn4, Stx5a, Syde1, Syne2, Taok1, Tax1bp3, Tbx3, Tdp1, Thnsl2, Thtpa, THUMPD3-AS1, Timp3, Tmcc2, Tmeff2, Trim3,
Trim31, Trim68, Tspan8, Tulp1, Ubash3a, Ube2a, Ubr7, Uroc1, Vwa8, Wsb2, Xrcc5, Zbtb24

Gene set: Abnormal Retina Blood Vessel Morphology MP:0010097
